# GRB7 events in ERBB2 signaling

Organism: Rattus norvegicus
Source: Reactome, Enrichment Map gene sets
Note: members projected from human orthologs

Genes (4):
Erbb2, Erbb3, Grb7, Nrg2

Identifier: 10185955
